# positive regulation of aldosterone secretion

Organism: Sus scrofa
Source: Gene Ontology annotations
Aspect: biological process
Evidence codes: IEA electronic annotation

Any process that activates or increases the frequency, rate or extent of aldosterone secretion.

Genes annotated directly (1):
- C1QTNF1 (C1q and TNF related 1): involved in, IEA

Identifier: GO:2000860
Parent terms: is a positive regulation of mineralocorticoid secretion; is a regulation of aldosterone secretion
Regulates: positively regulates aldosterone secretion
